Organism: Homo sapiens
Source: Harmonizome dataset HPO Gene-Disease Associations
Set type: phenotype
Association: gene-phenotype associations by mapping disease genes to disease phenotypes
Measurement: association by data aggregation

Genes (11):
ATL1, MPV17, SPTLC2, GJB2, RAB7A, RETREG1, SPTLC1, NGF, CCT5, NTRK1, WNK1

Gene set: autoamputation
Spontaneous detachment (amputation) of an appendage from the body. (Human Phenotype Ontology, HP_0001218)
Link: http://compbio.charite.de/hpoweb/showterm?id=HP:0001218
